MCF2 (Homo sapiens): relations recorded in curated interaction databases

MCF2 interacts with CDC42 (IntAct/BioGRID) [PMID 10854437, 32203420]; DISC1 (IntAct) [PMID 31413325]; ERCC3 (BioGRID) [PMID 10403766]; GNA13 (BioGRID/HPRD) [PMID 11062019]; GNB1 (BioGRID/HPRD) [PMID 10518015]; GNG2 (HPRD) [PMID 10518015]; HSP90AA1 (BioGRID) [PMID 17178836]; HSPA8 (BioGRID) [PMID 17178836]; MGA (BioGRID) [PMID 32203420]; NEFL (BioGRID) [PMID 32203420]; NME1 (IntAct) [PMID 18470881]; RAC1 (BioGRID) [PMID 32203420]; RDX (IntAct) [PMID 9681826]; RHOA (IntAct/BioGRID/HPRD) [PMID 10854437, 32203420]; RHOG (HPRD) [PMID 12376551]; SAP18 (BioGRID) [PMID 32203420]; STUB1 (BioGRID) [PMID 17178836]; TNK2 (BioGRID/HPRD) [PMID 10652228]; TP53 (IntAct/BioGRID) [PMID 32203420]; TPI1 (BioGRID) [PMID 32203420].
MCF2 is in a complex with GNB1 (CORUM) [PMID 10518015]; GNG2 (CORUM) [PMID 10518015].